Organism: Rattus norvegicus
Source: TransmiR v3, ChIP-seq

Level 1: binding at a predicted promoter (34):
rno-let-7b rno-let-7c-2 rno-mir-103-1 rno-mir-1224 rno-mir-1249 rno-mir-141 rno-mir-146b rno-mir-153 rno-mir-200c rno-mir-208a rno-mir-208b rno-mir-21 rno-mir-300 rno-mir-3075 rno-mir-320 rno-mir-340-1 rno-mir-340-2 rno-mir-344g rno-mir-3566 rno-mir-3569 rno-mir-3575 rno-mir-375 rno-mir-376a rno-mir-376b rno-mir-376c
rno-mir-582 rno-mir-6317-1 rno-mir-6317-2 rno-mir-632 rno-mir-6321 rno-mir-667 rno-mir-7578 rno-mir-7a-2 rno-mir-92b

Level 2: binding at a promoter supported by high-throughput data (18):
rno-mir-33, rno-let-7f-1, rno-mir-1949, rno-mir-297, rno-mir-1306, rno-mir-325, rno-mir-384, rno-mir-3542-2, rno-mir-6326, rno-mir-7a-1, rno-let-7a-1, rno-mir-22, rno-mir-301b, rno-let-7d, rno-mir-30d, rno-mir-130b, rno-mir-32, rno-mir-207

Transcription factor: Med1 (mediator complex subunit 1)
